Gene set: Cardiac muscle contraction
Species: Danio rerio
Database: FishEnrichr library KEGG 2019
Set type: genes taking part in a curated pathway

Genes (99):
cacna2d3, atp1b2a, atp1b3b, slc9a1b, cacna1sa, actc1b, atp1a1a.3, atp1b3a, mt-co3, uqcr10, uqcrc2b, atp1b2b, uqcrh, fxyd2, cox6a1, cox7c, cacnb3a, uqcr11, cox8a, cacng7a, mt-co2, tpm4b, tpm1, cox7a2l, myl4,
cacna1fb, cacng5b, cacnb1, uqcrc2a, myh7, atp1a3a, cacna1da, cox6b2, atp1a3b, cacng8b, atp1b1a, cacng3a, atp1a1a.4, cox7b, tnnc1b, cacng2a, uqcrb, cox4i1l, atp1a1b, cacna2d4a, mt-cyb, cacna2d2b, slc9a1a, cox5bb, cox7a2a,
cacng1a, cox5aa, atp1a1a.1, cyc1, atp1a1a.5, cacna2d3a, actc2, cacna1sb, tnnc1a, actc1a, atp1b1b, cacnb4a, cacna1c, cacng4b, cox6b1, tpm3, tpm4a, cacng5a, cox5ba, cacna2d1a, uqcrq, cox6a2, uqcrc1, cox4i2, cacng6a,
cox8b, cacng1b, myl2b, cox4i1, mt-co1, atp1b4, cacnb2a, ryr2b, cacng3b, ryr2a, myh7l, cox5ab, myh7ba, atp1a2a, myl2a, cacnb4b, uqcrfs1, tpma, cox6c, atp1a1a.2, cox5b2, tpm2, tnnt2a, cacng6b
